Organism: Homo sapiens
Source: Harmonizome dataset DisGeNET Gene-Disease Associations
Set type: disease
Association: gene-disease associations curated from genetic association studies
Measurement: genetic association by data aggregation from genome-wide association and other genetic association studies

Genes (17):
- IL10RB (interleukin 10 receptor subunit beta)
- LCN2 (lipocalin 2)
- IL10RA (interleukin 10 receptor subunit alpha)
- TGFB1 (transforming growth factor beta 1)
- IRGM (immunity related GTPase M)
- SLC22A4 (solute carrier family 22 member 4)
- IRF5 (interferon regulatory factor 5)
- NOD2 (nucleotide binding oligomerization domain containing 2)
- IRF1 (interferon regulatory factor 1)
- GALM (galactose mutarotase)
- ABCB1 (ATP binding cassette subfamily B member 1)
- INAVA (innate immunity activator)
- IL23R (interleukin 23 receptor)
- GNAI2 (G protein subunit alpha i2)
- ATG16L1 (autophagy related 16 like 1)
- CRP (C-reactive protein)
- TNFSF15 (TNF superfamily member 15)

Set: Inflammatory Bowel Disease
An intestinal disease characterized by inflammation located_in all parts of digestive tract. (Human Disease Ontology, DOID_0050589)
Link: https://www.disgenet.org/browser/0/1/0/C1832321
